Organism: Rattus norvegicus
Source: miEAA, GO Annotations indirect mature

microRNAs (7):
rno-miR-192-5p, rno-miR-30e-5p, rno-miR-133a-3p, rno-miR-133b-3p, rno-miR-145-5p, rno-miR-27a-5p, rno-miR-182

microRNA set: brown fat cell differentiation (GO:0050873)
